Organism: Danio rerio
Source: Gene Ontology annotations
Aspect: biological process
Evidence codes: ISS sequence or structural similarity

Genes annotated directly (1):
- clstn3 (calsyntenin 3): involved in, ISS

GO term: positive regulation of inhibitory synapse assembly
Any process that activates or increases the frequency, rate or extent of inhibitory synapse assembly.
Identifier: GO:1905704
Synonyms: positive regulation of inhibitory synapse formation; up regulation of inhibitory synapse assembly; up regulation of inhibitory synapse formation; up-regulation of inhibitory synapse assembly; up-regulation of inhibitory synapse formation; upregulation of inhibitory synapse assembly
Parent terms: is a positive regulation of synapse assembly; is a regulation of inhibitory synapse assembly
Regulates: positively regulates inhibitory synapse assembly
